Set: 12893766-Table1
Species: Homo sapiens
Database: Harmonizome dataset GeneSigDB Published Gene Signatures
Study: PMID:12893766
Link: http://genesigdb.org/genesigdb/signaturedetail.jsp?signatureId=12893766-Table1
Set type: PubMedID
Association: gene-PubMedID associations by PubMedID of publication reporting gene signature
Measurement: association by data aggregation

Genes (64):
IFI30 MCAM PRCC COL4A2 PECAM1 SOX4 CYBB MEF2C SLC29A1 CTSD ELANE STIP1 CEBPA SLC20A1 HINT1 GLUL SUCLG1 GPI GAL SMOX JUNB NR2F6 NFKBIE GPNMB FKBP5
APP SRPK1 PPP5C SIRPA MNDA PRTN3 AHR ZYX PRKCA BTG1 SRF BIRC5 LYST PSME2 LYZ RAB27A CORO1A UBE4A SELPLG RNASE3 ANXA1 SERPINB2 CKAP4 NEU1 CXCL8
RAB31 SRGN S100P SPI1 GZMA LSP1 VAT1 MPO CES1 TAP1 TMSB10 IL32 ASAH1 CTSB
